Spina bifida
Homo sapiens, Enrichr library Rare Diseases AutoRIF Gene Lists

Set type: genes associated with a disease
Resource: https://amp.pharm.mssm.edu/geneshot/

Genes (144):
- PDGFRA (platelet derived growth factor receptor alpha)
- MTHFD1 (methylenetetrahydrofolate dehydrogenase, cyclohydrolase and formyltetrahydrofolate synthetase 1)
- ZIC2 (Zic family zinc finger 2)
- BAX (BCL2 associated X, apoptosis regulator)
- ZIC4 (Zic family zinc finger 4)
- CIT (citron rho-interacting serine/threonine kinase)
- HLA-DRB1 (major histocompatibility complex, class II, DR beta 1)
- CTRL (chymotrypsin like)
- C3 (complement C3)
- PAX1 (paired box 1)
- BAD (BCL2 associated agonist of cell death)
- MTRR (5-methyltetrahydrofolate-homocysteine methyltransferase reductase)
- CYP26A1 (cytochrome P450 family 26 subfamily A member 1)
- SOX3 (SRY-box transcription factor 3)
- GAN (gigaxonin)
- C5 (complement C5)
- CARS1 (cysteinyl-tRNA synthetase 1)
- TFAP2A (transcription factor AP-2 alpha)
- SCD (stearoyl-CoA desaturase)
- GAL (galanin and GMAP prepropeptide)
- TYMS (thymidylate synthetase)
- CASP3 (caspase 3)
- CELSR1 (cadherin EGF LAG seven-pass G-type receptor 1)
- ALDH1A2 (aldehyde dehydrogenase 1 family member A2)
- BMP4 (bone morphogenetic protein 4)
- GRHL2 (grainyhead like transcription factor 2)
- AIDA (axin interactor, dorsalization associated)
- NUCLEOLIN (nucleolin multifunctional protein)
- EGF (epidermal growth factor)
- BCR (BCR activator of RhoGEF and GTPase)
- GPI (glucose-6-phosphate isomerase)
- DOLK (dolichol kinase)
- NAT1 (N-acetyltransferase 1)
- MNX1 (motor neuron and pancreas homeobox 1)
- HRC (histidine rich calcium binding protein)
- CST3 (cystatin C)
- FES (FES proto-oncogene, tyrosine kinase)
- KY (kyphoscoliosis peptidase)
- NGB (neuroglobin)
- LBP (lipopolysaccharide binding protein)
- LRP6 (LDL receptor related protein 6)
- GRHL3 (grainyhead like transcription factor 3)
- NOS3 (nitric oxide synthase 3)
- C2 (complement C2)
- PRKN (parkin RBR E3 ubiquitin protein ligase)
- SHROOM3 (shroom family member 3)
- AFP (alpha fetoprotein)
- NSF (N-ethylmaleimide sensitive factor, vesicle fusing ATPase)
- SMS (spermine synthase)
- GLI3 (GLI family zinc finger 3)
- CHAT (choline O-acetyltransferase)
- PNP (purine nucleoside phosphorylase)
- FAP (fibroblast activation protein alpha)
- FGF8 (fibroblast growth factor 8)
- SHMT1 (serine hydroxymethyltransferase 1)
- CAST (calpastatin)
- MTHFR (methylenetetrahydrofolate reductase)
- VANGL2 (VANGL planar cell polarity protein 2)
- SCRIB (scribble planar cell polarity protein)
- LEPR (leptin receptor)
- FAS (Fas cell surface death receptor)
- DHFR (dihydrofolate reductase)
- FGF2 (fibroblast growth factor 2)
- SLC19A2 (solute carrier family 19 member 2)
- CIC (capicua transcriptional repressor)
- KIT (KIT proto-oncogene, receptor tyrosine kinase)
- APOB (apolipoprotein B)
- GFAP (glial fibrillary acidic protein)
- TDH (L-threonine dehydrogenase (pseudogene))
- PTK7 (protein tyrosine kinase 7 (inactive))
- DVL1 (dishevelled segment polarity protein 1)
- PVR (PVR cell adhesion molecule)
- TUB (TUB bipartite transcription factor)
- APP (amyloid beta precursor protein)
- ZIC1 (Zic family zinc finger 1)
- CUBN (cubilin)
- MCC (MCC regulator of Wnt signaling pathway)
- WNT3 (Wnt family member 3)
- TNF (tumor necrosis factor)
- SPR (sepiapterin reductase)
- WNT5A (Wnt family member 5A)
- FKBP8 (FKBP prolyl isomerase 8)
- CITED2 (Cbp/p300 interacting transactivator with ED-rich tail 2)
- NAT2 (N-acetyltransferase 2)
- MSC (musculin)
- RFC1 (replication factor C subunit 1)
- CBS (cystathionine beta-synthase)
- PTCH1 (patched 1)
- PTH (parathyroid hormone)
- MARCO (macrophage receptor with collagenous structure)
- PTER (phosphotriesterase related)
- PIP (prolactin induced protein)
- SCT (secretin)
- FOXN1 (forkhead box N1)
- DST (dystonin)
- CAPS (calcyphosine)
- MALL (mal, T cell differentiation protein like)
- SOX2 (SRY-box transcription factor 2)
- POLE (DNA polymerase epsilon, catalytic subunit)
- MAL (mal, T cell differentiation protein (MAL blood group))
- CAD (carbamoyl-phosphate synthetase 2, aspartate transcarbamylase, and dihydroorotase)
- MBP (myelin basic protein)
- C7 (complement C7)
- PTS (6-pyruvoyltetrahydropterin synthase)
- CEACAM5 (CEA cell adhesion molecule 5)
- INS (insulin)
- RHO (rhodopsin)
- PAX7 (paired box 7)
- SP1 (Sp1 transcription factor)
- LPP (LIM domain containing preferred translocation partner in lipoma)
- REN (renin)
- RAN (RAN, member RAS oncogene family)
- ACE (angiotensin I converting enzyme)
- SHH (sonic hedgehog signaling molecule)
- ITCH (itchy E3 ubiquitin protein ligase)
- LARS1 (leucyl-tRNA synthetase 1)
- RARA (retinoic acid receptor alpha)
- UBC (ubiquitin C)
- TRPM6 (transient receptor potential cation channel subfamily M member 6)
- NRL (neural retina leucine zipper)
- BOLL (boule RNA binding protein)
- C6 (complement C6)
- ABO (ABO, alpha 1-3-N-acetylgalactosaminyltransferase and alpha 1-3-galactosyltransferase)
- TFAP2C (transcription factor AP-2 gamma)
- EGFR (epidermal growth factor receptor)
- PAX3 (paired box 3)
- MTR (5-methyltetrahydrofolate-homocysteine methyltransferase)
- CYP26B1 (cytochrome P450 family 26 subfamily B member 1)
- STAM (signal transducing adaptor molecule)
- BRCA1 (BRCA1 DNA repair associated)
- SRI (sorcin)
- TGFB1 (transforming growth factor beta 1)
- HLA-DQB1 (major histocompatibility complex, class II, DQ beta 1)
- BHMT (betaine--homocysteine S-methyltransferase)
- AGA (aspartylglucosaminidase)
- MAG (myelin associated glycoprotein)
- CFP (complement factor properdin)
- ARC (activity regulated cytoskeleton associated protein)
- COIL (coilin)
- WNT11 (Wnt family member 11)
- FGFR1 (fibroblast growth factor receptor 1)
- SACS (sacsin molecular chaperone)
- VANGL1 (VANGL planar cell polarity protein 1)
- ALK (ALK receptor tyrosine kinase)
